Organism: Macaca mulatta
Source: Gene Ontology annotations
Aspect: molecular function
Evidence codes: IBA biological aspect of ancestor; IEA electronic annotation

Genes annotated directly: enables, IBA; IEA (6):
- ZDHHC3 (zinc finger DHHC-type palmitoyltransferase 3)
- ZDHHC1 (zinc finger DHHC-type containing 1)
- ZDHHC22 (zinc finger DHHC-type palmitoyltransferase 22)
- ZDHHC21 (zinc finger DHHC-type palmitoyltransferase 21)
- ZDHHC23 (zinc finger DHHC-type palmitoyltransferase 23)
- ZDHHC4 (zinc finger DHHC-type palmitoyltransferase 4)

Genes annotated directly: enables, IEA; IBA (13):
ZDHHC9, ZDHHC17, ZDHHC20, ZDHHC24, ZDHHC2, ZDHHC15, ZDHHC14, ZDHHC18, ZDHHC7, ZDHHC19, ZDHHC13, ZDHHC12, ZDHHC6

Genes annotated directly: enables, IEA (8):
ZDHHC5, GLUL, YKT6, ZCCHC4, ZDHHC8, ZDHHC16, HHAT, KMT2C

GO term: protein-cysteine S-palmitoyltransferase activity
Catalysis of the transfer of a palmitoyl (systematic name, hexadecanoyl) group to a sulfur atom on the cysteine of a protein molecule, in the reaction hexadecanoyl-CoA + L-cysteinyl-[protein] = CoA + S-hexadecanoyl-L-cysteinyl-[protein].
Identifier: GO:0019706
Parent terms: is a palmitoyltransferase activity; is a protein-cysteine S-acyltransferase activity
Child terms with annotated genes: Ras palmitoyltransferase activity (1)
